Gene list: GOMF_MACROMOLECULE_TRANSMEMBRANE_TRANSPORTER_ACTIVITY
Species: Homo sapiens
Database: MSigDB 2026.2.Hs, GO molecular function
Description: macromolecule transmembrane transporter activity
Exact source: GO:0022884

Members (30):
- ABCA1 (ATP binding cassette subfamily A member 1)
- AP4M1 (adaptor related protein complex 4 subunit mu 1)
- AZGP1 (alpha-2-glycoprotein 1, zinc-binding)
- BLOC1S3 (biogenesis of lysosomal organelles complex 1 subunit 3)
- MCL1 (MCL1 apoptosis regulator, BCL2 family member)
- PEX10 (peroxisomal biogenesis factor 10)
- PEX12 (peroxisomal biogenesis factor 12)
- PEX13 (peroxisomal biogenesis factor 13)
- PEX14 (peroxisomal biogenesis factor 14)
- PEX2 (peroxisomal biogenesis factor 2)
- SEC61A1 (SEC61 translocon subunit alpha 1)
- SEC61A2 (SEC61 translocon subunit alpha 2)
- SEC61G (SEC61 translocon subunit gamma)
- SEC62 (SEC62 preprotein translocation factor)
- SIDT1 (SID1 transmembrane family member 1)
- SIDT2 (SID1 transmembrane family member 2)
- SLC15A3 (solute carrier family 15 member 3)
- SLC15A4 (solute carrier family 15 member 4)
- TIMM17A (translocase of inner mitochondrial membrane 17A)
- TIMM17B (translocase of inner mitochondrial membrane 17B)
- TIMM22 (translocase of inner mitochondrial membrane 22)
- TIMM23 (translocase of inner mitochondrial membrane 23)
- TIMM23B (translocase of inner mitochondrial membrane 23 homolog B)
- TMED10 (transmembrane p24 trafficking protein 10)
- TOMM20 (translocase of outer mitochondrial membrane 20)
- TOMM22 (translocase of outer mitochondrial membrane 22)
- TOMM40 (translocase of outer mitochondrial membrane 40)
- TOMM40L (translocase of outer mitochondrial membrane 40 like)
- TOMM7 (translocase of outer mitochondrial membrane 7)
- TOMM70 (translocase of outer mitochondrial membrane 70)
